Congenital myopathy (disorder)
Homo sapiens, DisGeNET, curated associations

UMLS: C0270960
Class: Congenital Abnormality

Associated genes (12):
- RYR1 (ryanodine receptor 1): score 0.40; GENOMICS_ENGLAND; 1 papers
- TPM2 (tropomyosin 2): score 0.39; GENOMICS_ENGLAND; 1 papers
- NEB (nebulin): score 0.36; GENOMICS_ENGLAND; 1 papers
- TTN (titin): score 0.36; GENOMICS_ENGLAND; 1 papers
- SELENON (selenoprotein N): score 0.36; GENOMICS_ENGLAND; 1 papers
- TPM3 (tropomyosin 3): score 0.34; GENOMICS_ENGLAND; 1 papers
- CACNA1S (calcium voltage-gated channel subunit alpha1 S): score 0.32; GENOMICS_ENGLAND; 1 papers
- HACD1 (3-hydroxyacyl-CoA dehydratase 1): score 0.32; GENOMICS_ENGLAND; 1 papers
- MYL1 (myosin light chain 1): score 0.31; GENOMICS_ENGLAND; 1 papers
- SCN4A (sodium voltage-gated channel alpha subunit 4): score 0.31; GENOMICS_ENGLAND; 1 papers
- TNNC2 (troponin C2, fast skeletal type): score 0.30; GENOMICS_ENGLAND; 1 papers
- KY (kyphoscoliosis peptidase): score 0.30; GENOMICS_ENGLAND; 1 papers
